Organism: Homo sapiens
Source: Enrichr library DisGeNET
Set type: genes associated with a disease
Resource: https://www.disgenet.org

Genes (10):
ATP6AP2 CP CYP2D6 DAB1 GCH1 NPY NTS PDE8B RAB39B TMEM240

Gene list: Cogwheel Rigidity
